Gene list: infection; precursor cell lymphoblastic leukemia-lymphoma
Species: Homo sapiens
Database: Harmonizome dataset GAD Gene-Disease Associations
Description: disease cluster belonging to disease group infection (Genetic Association Database)
Set type: disease
Association: gene-disease associations curated from genetic association studies
Measurement: genetic association by data aggregation from genome-wide association and other genetic association studies

Genes (8):
ABCB1 GSTM1 GSTP1 GSTT1 IL10 LTA NR3C1 TNF
